# ICD10:D16

Organism: Homo sapiens
Source: DISEASES (Jensen lab), knowledge channel; confidence from 1 to 5

Genes annotated directly (1):
- ODAM (odontogenic, ameloblast associated): confidence 4, AmyCo
